# Defective EXT1 causes exostoses 1 TRPS2 and CHDS

Organism: Homo sapiens
Source: miEAA, miRPathDB Reactome mature

microRNAs (2):
- hsa-miR-654-3p
- hsa-miR-190a-5p
